microRNA set: hyaluronan biosynthetic process (GO:0030213)
Species: Mus musculus
Database: miEAA, GO Annotations indirect mature

microRNAs (43):
mmu-let-7b-5p, mmu-miR-105, mmu-miR-1187, mmu-miR-1198-5p, mmu-miR-122-5p, mmu-miR-129-1-3p, mmu-miR-129-2-3p, mmu-miR-129-5p, mmu-miR-150-5p, mmu-miR-1896, mmu-miR-1971, mmu-miR-1981-5p, mmu-miR-24-3p, mmu-miR-291a-3p, mmu-miR-294-3p, mmu-miR-295-3p, mmu-miR-297a-5p, mmu-miR-297b-5p, mmu-miR-297c-5p, mmu-miR-302a-3p, mmu-miR-302b-3p, mmu-miR-302d-3p, mmu-miR-3064-5p, mmu-miR-3085-3p, mmu-miR-3110-5p,
mmu-miR-324-3p, mmu-miR-340-5p, mmu-miR-344d-3p, mmu-miR-344e-3p, mmu-miR-410-3p, mmu-miR-466a-5p, mmu-miR-466d-5p, mmu-miR-466e-5p, mmu-miR-466i-5p, mmu-miR-466k, mmu-miR-466l-5p, mmu-miR-466p-5p, mmu-miR-5101, mmu-miR-511-3p, mmu-miR-5125, mmu-miR-5127, mmu-miR-539-5p, mmu-miR-706
